Organism: Homo sapiens
Source: Harmonizome dataset DisGeNET Gene-Disease Associations
Set type: disease
Association: gene-disease associations curated from genetic association studies
Measurement: genetic association by data aggregation from genome-wide association and other genetic association studies

Genes (11):
- ASPA (aspartoacylase)
- ASPNAT (aspartate N-acetyltransferase)
- GBA1 (glucosylceramidase beta 1)
- GJC2 (gap junction protein gamma 2)
- ITGA2B (integrin subunit alpha 2b)
- NOS1 (nitric oxide synthase 1)
- NOS2 (nitric oxide synthase 2)
- PLP1 (proteolipid protein 1)
- SERPINA1 (serpin family A member 1)
- SOD2 (superoxide dismutase 2)
- SPATA22 (spermatogenesis associated 22)

Gene list: Canavan Disease
OMIM mapping confirmed by DO. [SN]. (Human Disease Ontology, DOID_3613)
Link: https://www.disgenet.org/browser/0/1/0/C0751663
